Organism: Mus musculus
Source: Gene Ontology annotations
Aspect: biological process
Evidence codes: IBA biological aspect of ancestor

Genes annotated directly: involved in, IBA (7):
Exosc10, Exosc2, Exosc3, Exosc7, Exosc8, Exosc9, Zcchc7

GO term: TRAMP-dependent tRNA surveillance pathway
A nuclear tRNA surveillance pathway, dependent on the TRAMP exosome adaptor and the nuclear exosome.
Identifier: GO:0071038
Parent terms: is a nuclear RNA surveillance; is a tRNA surveillance
